Organism: Homo sapiens
Source: ChEA3 tissue library, upper GI
Content: genes co-expressed with the factor in samples of this tissue

Co-expressed genes (300):
AP000797.1, GCNT1P1, CROCCP5, EIF4A2P2, VN1R85P, PTP4A2P2, RP11-38C17.1, RP11-235E17.5, AC254944.1, PCDHA9, AKNAD1, AC006026.1, CCDC92, CTC-493P15.2, GLRA1, AC006987.4, RP11-326A19.5, ZWINT, CTA-246H3.11, RPL12P13, SNX19P1, MT1HL1, RP11-556G22.1, VGLL2, TRPC6P1,
OR8C1P, CH17-472G23.1, E2F8, ZBTB8OSP2, AC007204.3, RP11-323I15.3, CCDC160, PKD1L1, NEUROD6, MTCO1P19, NIT1, ANGPTL5, H2BC19P, DDX28, CES5A, SALL4, ACRV1, UPF3B, GMNN, RAPSN, RP11-432B6.3, CLDN6, RP4-641G12.4, SLBP, RP11-28P17.3,
TPT1P12, PIGW, RPL5P30, CTBS, CHRNA4, PLEKHG4, CDCA5, SLC4A10, NAGPA, RP11-329A14.1, BLOC1S5-TXNDC5, DPRXP4, RRM2, KLHL24, RBBP6, LIG1, CYP4A22, RP13-580B18.1, S1PR5, HNRNPA1P10, TRAPPC3, PGP, RP11-382N13.1, KIF23, DOHH,
LUZP4P1, PRM3, AC098824.6, ZNF80, ATP6V1C1, RP11-420A21.1, RPS2P44, CORO7, ELOBP2, ERCC8, SYCE2, OR7E128P, DUSP2, RP11-462D18.2, KCTD13, CPSF3, KIFC1, PPIAL4E, RP11-1396O13.2, SLC9B2, RFC5, TMEM239, DLL3, H3P44, AMD1P4,
CRYAB, IQGAP3, C5, INTS8, MIS18A, P2RY8, H2BC14, KAT14, PRMT7, C1orf74, GABRD, DHRS7B, EXOSC9, TIMELESS, ITGA2B, HOXC9, ERCC6L, XRCC5, ZNF764, LMBRD2, BUB1B, CHAC2, EEFSEC, AC007347.1, FUT2BP,
PCDHA6, CENPU, KCNJ8, UBE2Q1, C1orf174, MCM4, RP11-638I2.10, HIGD1AP17, PINX1, RTN4R, PPT1, SNRPB, PTBP1, NDP, PGBDF, HSP90AA1, ZNF367, RPL7P47, STK32B, KIF15, CYB5R3, PDIA5, STMN3, PHACTR2, DLX3,
RNF103-CHMP3, ADA, GNB2, CAV1, FN3KRP, FAM167B, CCDC85B, TRIP13, LRR1, TIGAR, ZNF804B, CRNKL1, CSE1L, SDR42E2, CENPH, FEN1, FLI1, MGME1, ERCC4, BST2, AC090505.5, ALKBH1, GRIN2C, CCDC59, AAMP,
NCAPG2, PPAN, KCNQ3, ZNF143, TMEM187, SMC1A, FANCI, RRM1, RP11-271C24.3, SLC4A5, EEF1E1P1, CRADD, MRPL37, SLC38A12, LRRC8E, PPP1CA, STRA13, MYBL2, HIGD1B, SLC25A5P8, TRRAP, RP11-234B24.6, ELF4, HNRNPA2B1, RP11-597D13.7,
GLT8D1, MAPK1IP1L, ZBED8, TYMS, GINS2, RPSAP61, TPX2, EHD4, ATP13A3, CRYBB2, GRIN3A, NCAPG, CCDC34, OACYLP, APAF1, POLE2, SKA3, FGFBP2, GLRX3P2, PHKA1, IQCJ-SCHIP1, RP11-190C22.1, RTN4IP1, FAM53A, ATG16L2,
TADA2A, CCL26, DRG1, SMARCD1, CDC25B, ELMO2, MYOF, RAD51D, NTNG2, RPN2, RP11-115A14.1, BCO1, FAM218A, MCM7, HMX1, CCT6A, PFN1, FKBP1A, ID3, RP11-244F12.1, E2F1, RP11-293I14.2, TENT4A, TACC3, RHOBTB2,
XRCC6P2, SSU72L5, SSU72L2, HOXD11, WDR46, BCAP31, KCNK9, RP3-417G15.1, POTEKP, CCT5, AC010980.2, HCFC1R1, PABPC4L, AL021546.6, RP11-29O6.2, GAPDHP69, VAX2, HOXD9, PRDM12, EIF2S2P2, GAPDHP38, ARHGAP11A, GOLGA6L6, NEK2P4, POMC,
ILF3, RBFOX1, OSBPL7, KRT9, INTS14, HOXD13, HSPE1P3, SLC9A3P2, TMPRSS12, YBX1P2, RP11-298A10.1, SAV1, HDIP1, ATAD3B, BAZ1B, ZNF384, ALYREF, EIF2S2, TK1, ISG15, VOPP1, RPL26P37, ACTG1P15, GJA3, KLK14

Transcription factor: TCF15 (transcription factor 15)
